dilated cardiomyopathy 2L
Rattus norvegicus, Rat Genome Database disease ontology annotations

A dilated cardiomyopathy that has material basis in homozygous or compound heterozygous mutation in the LDB3 gene on chromosome 10q23.2.

Identifier: DOID:0061416
Synonyms: CMD2L; Dilated Cardiomyopathy 2L
Parent terms: is a autosomal recessive disease; is a dilated cardiomyopathy
Evidence codes: ISO sequence orthology

Genes annotated directly (1):
- Ldb3 (LIM domain binding 3): ISO from OMIM; ISO from ClinVar PMID:25741868
